elastin catabolic process
Rattus norvegicus, Gene Ontology annotations

The chemical reactions and pathways resulting in the breakdown of elastin. Elastin is a glycoprotein which is randomly coiled and crosslinked to form elastic fibers that are found in connective tissue.

Identifier: GO:0060309
Synonyms: elastin breakdown; elastin catabolism; elastin degradation
Parent terms: is a glycoprotein catabolic process; is a elastin metabolic process
Aspect: biological process
Evidence codes: ISO sequence orthology; ISS sequence or structural similarity

Genes annotated directly (3):
- Cela1 (chymotrypsin like elastase 1): acts upstream of or within, ISO
- Ctsl (cathepsin L): involved in, ISS; ISO
- Mmp12 (matrix metallopeptidase 12): involved in, ISO
